Life stage: larva Ce (part 2 of 2)
Species: Caenorhabditis elegans
Database: WormBase development annotations
Description: From the time after hatch till becomes adult.
Identifier: WBls:0000023
Parent terms: is a occurrent; is a nematode larval stage; part of postembryonic Ce
Child terms with annotated genes: L1 larva Ce (1701); L1-L2 molt Ce (13); L2 larva Ce (1677); L2-L3 molt Ce (8); L2d-dauer molt Ce (5); dauer larva Ce (122); L3 larva Ce (1713); L3-L4 molt Ce (7); L4 larva Ce (1820); L4-adult molt Ce (18); L1-L2d molt Ce (2); L2d larva Ce (12); post dauer stage Ce (1); newly hatched L1 larval stage Ce (2)
Further genes annotated only to more specific terms: 1544

Genes expressed at this stage: WBPaper00006525, continued:
dpy-11 grd-16 best-24 uaf-2 lev-9 F53C11.5 nas-19 rps-14 lmtr-2 bbs-5 unc-89 srab-11 cpt-2 K12H4.5 trx-3 slc-5A12 pqn-67 rnr-1 atp-3 rgs-5 acdh-11 vps-36 aakg-1 mrpl-18 tyra-3
crim-1 srxa-1 mksr-1 grl-29 jhdm-1 pdi-6 vps-32.2 pif-1 srz-13 egl-2 sdha-1 hinf-1 ugt-58 srz-94 nas-27 str-108 C18F10.2 srbc-52 srt-27 dnj-11 hpo-27 srx-110 sucg-1 tsg-101 rap-2
nca-2 pmp-2 anp-1 sre-27 mec-2 soap-1 srr-6 T27F6.6 alh-6 paqr-2 Y45G12C.10 eif-3.H F38A5.2 jac-1 cpna-2 unc-83 scav-3 grl-15 eif-1.A ipla-1 gna-2 C05D11.5 mep-1 sra-25 spk-1
flp-5 zyx-1 bltp-2 pod-2 dhhc-4 nstp-4 ept-1 klu-1 dac-1 hmit-1.3 ifta-1 fzo-1 mrp-4 mgrn-1 dnj-9 srt-65 nonu-1 ucr-2.2 uba-1 tomm-7 aex-3 bbs-1 atgl-1 drd-1 tag-96
odr-3 acs-13 ags-3 trpa-1 dsh-1 col-129 gpdh-2 ZK829.7 kdin-1 ral-1 srt-26 fpn-1.2 Y108G3AL.2 ztf-16 zig-7 srab-12 adm-4 him-17 toe-4 osm-10 mig-22 T09B4.8 kars-1 ins-17 eif-3.B
ari-1.4 top-3B depd-5 sra-4 cbp-1 K06H7.8 ceh-16 snr-1 syf-3 rpt-2 grl-10 cpd-1 pqe-1 glrx-10 grl-24 tbc-8 rnr-2 vit-6 glna-2 fmo-1 npp-25 cct-4 coq-3 gfat-1 viln-1
sri-34 unc-26 ubc-1 nas-30 pgph-3 folt-1 pmp-5 dhc-4 mks-6 pdhb-1 age-1 mcm-7 cubn-1 sahd-1 cdo-1 hsp-6 ivd-1 dct-18 Y106G6H.1 rnf-145 snf-5 srh-18 prel-1 his-24 pifk-1B
srxa-8 hsp-1 clh-5 acox-1.2 fmo-4 smg-6 gei-1 rom-1 wwp-1 sra-2 lmbr-1 let-653 ttr-8 fbxa-57 ceh-93 ZK973.11 ceh-84 F36D4.5 ndnf-1 tax-4 fbxc-20 ddx-19 uig-1 nstp-10 swsn-7
ech-5 klp-20 sri-28 epc-1 srb-10 twk-46 parg-1 sym-4 alh-10 ttm-5 lmd-3 prk-1 sra-21 rpl-32 vtip-1 cpsf-3 srg-33 srg-8 hmp-1 srab-23 F55B11.3 appg-1 gex-5 pqn-82 B0250.3
acl-8 F09E10.6 C36E8.4 lin-31 idh-1 rab-30 nlg-1 nhl-2 pnk-4 rps-21 sre-45 ZC317.1 M88.3 arf-1 crh-2 nmy-2 sdhd-1 F45F2.9 sre-26 epn-1 sri-27 sre-21 ost-1 lat-1 xpo-3
sru-17 nhr-148 sre-30 glc-4 grl-2 ttyh-1 W01A11.1 prx-11 pas-4 unc-116 K08E7.8 Y32H12A.8 ltah-1.2 lec-11 dig-1 sra-39 srh-15 srab-4 ketn-1 grl-27 rege-1 asna-1 gcst-1 dyf-3 vps-45
Y54F10AL.1 nlr-1 vha-13 Y110A7A.9 tsp-8 pitr-3 cyp-29A2 cdh-4 nft-1 srv-4 tep-1 pabp-2 K11C4.2 ptr-19 dgk-1 bath-41 pssy-1 rbm-39 let-2 C07H6.2 C32E8.9 F26A1.8 bris-1 ubc-20 mai-2
rsp-8 C33A12.3 klp-4 Y53C12B.1 acr-5 egli-1 rpia-1 mcm-2 mec-5 C16C10.4 ceh-44 eif-2gamma dsh-2 gtl-1 alh-7 mlc-5 sgt-1 srg-5 prp-8 C03A3.2 ceh-74 tlk-1 sre-49 C30F12.2 abcf-1
pole-3 mecr-1 unc-39 kin-18 gck-2 unc-41 F10E7.5 srz-99 sra-29 R144.10 sru-31 R144.11 larp-1 chtb-2 acl-4 cids-1 F48G7.10 grd-15 srab-9 dog-1 pgp-11 cpr-3 glod-4 eat-17 cct-7
clec-159 btbd-10 srxa-3 nmt-1 kin-32 sre-52 adah-1 rpn-7 ldh-1 sft-4 panl-2 bbs-8 dis-3 rme-1 sre-12 ser-5 ser-3 hsp-3 let-92 rgl-1 C10G8.8 sre-43 srg-7 dyf-7 prps-1
snx-1 tmem-189 cnx-1 ceh-27 Y32G9A.13 C01F1.6 C50C3.5 copd-1 srz-45 dpf-2 srp-2 ceh-88 F53A9.1 tag-18 rpn-2 pmp-1 pde-3 frl-1 nex-2 rpn-8 pdl-1 rpl-10L W02B3.4 pfn-2 egl-19
nhr-56 elt-7 dyf-2 F33H2.3 aakb-1 mbf-1 lim-8 nhr-22 lin-13 gpc-1 sre-18 F22F7.2 eps-8 atp-2 bgal-1 gna-1 Y43F4A.1 F26F4.6 abt-4 mdt-6 srx-12 D2007.2 sru-38 cdk-12 F35A5.8
Y54G2A.18 Y25C1A.13 arl-13 pfn-3 Y73F8A.5 dop-6 gpn-1 F26A1.1 cit-1.2 vdac-1 R05G6.1 asp-5 Y62E10A.13 srgp-1 ppk-1 casy-1 crn-2 dnj-27 zipt-16 nra-4 F28A10.1 T10F2.2 F53E10.1 dyf-18 alh-1
dnj-28 gon-2 rps-29 ddx-17 ndab-1 his-4 gdh-1 T10B5.2 stdh-1 T22H9.1 dnj-12 grl-6 taf-5 ipla-6 haf-2 mdt-15 srg-9 gsr-1 oct-1 cdc-25.2 hpo-29 C55H1.1 C45G9.11 pinn-1 abts-4
ten-1 srb-5 srw-108 syx-6 nte-1 cul-5 tre-3 vps-54 F36F2.1 fbl-1 csn-5 srx-114 hsp-70 F52D10.2 gpa-7 dao-3 frm-4 srg-62 ZK858.6 Y19D10A.10 T05H10.1 F54D8.6 srxa-14 srp-9 sknr-1
ztf-7 cox-17 srv-1 srx-9 dve-1 dnj-25 nol-6 sre-24 C23G10.10 rps-23 hum-5 clec-52 goa-1 sad-1 ndua-5 sri-33 Y48C3A.1 F07A11.4 srab-6 acl-5 daf-2 ZK792.1 anat-1 unc-6 unc-70
mec-8 rgr-1 cpb-3 gsp-2 rpl-31 gsp-1 Y73E7A.3 cra-1 ric-8 F35G12.12 ifd-2 K09A9.6 zipt-17 let-721 mrp-6 dpf-6 xnp-1 gsnl-1 C02F12.5 tre-4 srsx-30 gpa-8 nas-37 T28D9.1 bug-1
Y54G11A.7 F13H10.1 egl-3 T28D6.4 rplp-0 ift-20 rbm-26 pamn-1 srab-7 sri-24 K07H8.2 ogdh-2 tsn-1 dapk-1 swsn-4 dmd-4 nhr-267 K04F10.2 Y105E8A.1 fat-2 cdr-6 bpnt-1 F34H10.4 Y73C8B.1 anoh-2
srxa-15 prdx-2 Y38E10A.2 T22D1.3 nas-38 drag-1 riok-3 znf-593 elo-3 arl-6 arx-4 idhb-1 rga-6 rfc-2 unc-63 his-44 C45G9.10 repo-1 xpf-1 rpl-12 rle-1 pars-2 dao-5 grd-8 phdh-1
exos-1 lin-22 gldc-1 nhr-47 mcm-3AP Y55D9A.2 F13E6.1 srt-13 hosl-1 kin-1 sre-11 srab-20 pes-9 emr-1 toc-1 sre-4 M106.3 ric-4 pcca-1 C18F10.7 spin-1 rpn-3 bbs-2 grl-11 rpoa-2
F25B5.6 srh-281 srg-13 F08F8.7 tbc-18 tatn-1 srb-6 F20H11.4 sra-7 acl-2 C01H6.4 ZK1067.4 fubl-1 C11D2.4 nifk-1 tomm-40 dmd-5 sma-10 D2045.9 fmo-3 sel-9 pat-2 rgs-1 paa-1 F47B7.2
uggt-1 ZK512.2 pgm-1 Y119D3B.14 pps-1 ced-12 ntfc-1 prx-6 Y71F9AL.9 F44B9.10 srj-24 git-1 sre-42 usp-39 pgp-9 rsp-3 tbc-9 oatr-1 got-1.2 Y47G6A.7 cox-11 rpl-34 dys-1 arl-1 srxa-6
semo-1 srpa-68 srt-29 smf-3 mdt-8 ceh-23 cye-1 Y37E11B.5 nck-1 wht-1 nas-11 flp-34 lin-10 asns-2 mars-1 Y41C4A.9 pgp-12 dnj-10 hmt-1 ceh-86 unc-13 srx-105 pmr-1 phip-1 nas-22
rps-15A strt-10 cfim-2 hmg-11 lst-6 trp-2 tax-6 bet-1 yop-1 Y32H12A.1 kin-19 csn-2 lbp-1 nmy-1 cap-1 tag-196 srw-138 copb-1 cex-2 Y102A11A.2 ncl-1 nhr-112 Y69A2AR.18 tli-1 ceh-28
obr-4 dsc-1 sru-19 C05C10.3 sra-20 mpk-1 cyp-37A1 srxa-7 enol-1 sra-28 tps-2 rps-4 rplp-2.2 nstp-2 dock-11 dnj-20 tre-2 eef-1A.1 grl-3 gcy-5 rpn-9 npp-18 gck-4 C56G2.4 tbb-2
tkt-1 shc-1 srab-16 F35D11.3 ref-1 vps-8 ttc-36 mboa-6 bath-15 F37A4.6 daam-1 hel-1 grd-12 npr-6 denn-4 slc-17.3 hmg-1.2 grd-10 png-1 zig-5 krr-1 imph-1 sra-10 glb-18 hyl-1
sre-6 hlh-8 srb-4 zig-8 cts-1 pptr-1 rpn-5 sre-22 ppk-2 Y61A9LA.10 tag-244 gldi-7 rpt-4 lias-1 hsp-90 srt-36 cerk-1 aat-1 dpy-14 cri-2 srt-20 C54D10.10 phb-2 alg-1 rfgp-2
abts-1 pph-5 B0228.7 R53.5 kel-3 molo-1 B0280.7 C05C8.1 gst-38 unc-104 tbc-13 F40F8.1 stau-1 mrps-17 plp-1 cup-5 nob-1 C07G3.10 nspg-6 duxl-1 vit-5 pnp-1 ergi-1 rps-27 dsl-1
arr-1 pdfr-1 mkk-4 srb-7 C50D2.2 isp-1 ccr-4 ech-1.2 mfsd-8.1 cpt-1 C16C10.1 C01G10.10 lhpp-1 pxmp-4 F26H9.5 ppat-1 ufm-1 stdh-4 gst-10 hadb-1 tbh-1 ttc-4 T23G5.2 ceh-62 cbpl-1
R11F4.1 F53A9.8 tdo-2 trmt-10C.2 plrg-1 lipl-1 pak-2 hgap-2 tat-2 gly-12 lbp-5 srz-1 isw-1 agxt-1 C17G10.1 spg-20 eyg-1 C17H12.11 atg-3 dnj-4 pelo-1 ccm-3 div-1 grl-13 Y57G11C.20
tbc-11 otub-3 srw-118 ZK632.12 stn-1 rpl-23 his-2 nhr-17 F47D12.6 oga-1 ttc-7 imp-1 crn-6 Y42G9A.3 fdx-2 sulp-5 adss-1 chin-1 pad-1 F09G2.8 mig-6 mrps-23 K06H7.1 fat-7 tmem-120
his-13 sec-22 ckb-2 T24H10.1 Y82E9BR.14 spt-5 wdr-48 srx-47 gst-33 ceh-5 srt-38 R07E5.4 ragc-1 Y41D4A.4 srd-39 cct-2 srab-15 haly-1 dgk-3 dcp-66 mrpl-16 fln-1 emb-5 pgph-2 ZK287.1
str-168 sra-17 cyn-5 C09E7.8 M03E7.1 C05C8.7 ssb-1 srab-8 C37C3.2 mfsd-10 R11.3 ngp-1 grd-6 sox-3 C04B4.2 tbc-10 nasp-2 ZC13.1 rpa-1 abch-1 hphd-1 haf-4 ndua-12 cgt-3 decr-1.1
sra-11 F25F2.1 R02E12.4 osr-1 smg-2 ZC328.3 sra-35 npp-11 ZK1127.5 rpl-28 smk-1 cmk-1 lurp-1 slc-25A37 Y116A8C.3 lin-40 str-90 aman-2 ugt-8 gpd-2 srab-3 trx-4 F46H5.4 lin-42 nex-4
aak-2 Y54G11A.2 trxr-2 slo-2 tag-335 fhod-1 tmed-4 ccdc-47 T04A6.1 gss-1 dlat-1 srsx-29 add-1 snf-11 ceh-57 ggtb-1 nlp-32 C27F2.10 che-11 heh-1 elo-1 pld-1 atg-4.1 T25D3.4 srab-5
bltp-3B moc-1 siah-1 sdhb-1 cnnm-3 mvk-1 lin-24 dyn-1 C17H11.6 plc-1 rpl-9 T01G1.2 grd-13 F40F9.10 vha-16 zipt-7.1 F38E9.1 tkr-3 hsp-4 mig-10 srx-108 hex-1 nuo-2 srab-21 rrf-3
atx-3 ubxn-2 algn-5 mac-1 eif-6 mboa-1 pxd-1 set-16 asd-1 F39H11.1 xpc-1 fust-1 rap-1 ads-1 tap-1 srz-16 ttc-1 slc-25A18.1 Y75B8A.7 pqbp-1.1 ZC506.1 gda-2 nas-9 pgp-2 ceh-53
rpl-19 pyk-1 T23B12.6 map-2 blos-2 impt-1 dhs-9 srh-128 haf-7 srb-16 rpt-5 wdr-23 vamp-8 glc-3 sago-1 ceh-48 hpo-11 mfb-1 sra-6 C50D2.7 gst-4 pgp-3 erp-44.1 nas-7 atp-1
mrp-2 T21H3.1 sel-15 qua-1 srbc-58 sra-23 miz-1 igcm-1 str-111 slc-17.2 dnj-7 nspd-9 copa-1 grl-17 F01G4.6 tir-1 etfa-1 srb-8 pgp-7 rpb-2 B0272.3 vps-37 tag-123 asp-18 F11A10.5
dohh-1 grl-1 chil-10 vha-15 nuo-3 nssp-7 kel-20 mccc-1 ceh-19 myo-5 grk-1 C56G2.9 atf-8 clic-1 gtf-2H4 cft-1 cln-3.1 D2030.2 inf-1 B0285.3 cbs-1 slc-36.1 C08B6.8 W02H5.8 ppm-1.A
R10F2.5 phac-1 dyf-5 F21G4.1 sams-5 mig-38 adt-3 mthf-1 nprt-1 glrx-21 tax-2 maea-1 F28F5.6 tbcd-1 fbp-1 sup-12 atg-16.1 lis-1 sre-25 grl-4 kin-5 par-1 swan-2 srab-10 ubc-3
grp-1 ceh-51 madd-2 bro-1 F54G2.1 ptb-1 twk-6 ets-4 cfim-1 R166.2 klp-13 lgc-56 C29G2.2 npp-4 gpx-1 npp-15 hlh-34 drn-1 pad-2 gpx-6 C09D4.1 dct-6 dnc-5 C35D10.12 C29H12.2
fce-1 nhr-20 K06H7.7 rskn-2 srz-74 eat-4 psme-4 smc-4 unc-57 serp-1.1 ceh-91 pde-1 grd-14 sre-32 W08F4.3 srh-92 F41E6.5 znf-207 C15C8.7 cal-4 miro-1 nhr-50 ntl-2.1 efhd-1 srab-14
srz-28 soc-2

Genes expressed at this stage: WBPaper00006525; WBPaper00038444 (44):
- ptl-1 (Microtubule-associated protein)
- ttll-12 (Tubulin--tyrosine ligase-like protein 12)
- F53F10.1 (Coiled-coil domain-containing protein 102A)
- dnc-2 (putative dynactin subunit 2)
- R04F11.5 (Mitochondrial import inner membrane translocase subunit Tim29)
- mlp-1 (Cysteine-rich protein 1)
- har-1 (Hemiasterlin resistant protein 1)
- gta-1 (putative 4-aminobutyrate aminotransferase, mitochondrial)
- pfd-1 (putative prefoldin subunit 1)
- mdh-2 (Malate dehydrogenase, mitochondrial)
- hgo-1 (Homogentisate 1,2-dioxygenase)
- rtfo-1 (RNA polymerase-associated protein RTF1 homolog)
- vps-2 (Charged multivesicular body protein 2a)
- cwc-15 (Spliceosome-associated protein CWC15 homolog)
- emc-2 (ER membrane protein complex subunit 2)
- daf-41 (Co-chaperone protein daf-41)
- calu-1 (EF-hand domain-containing protein;Reticulocalbin-3)
- pyk-2 (Pyruvate kinase)
- anmt-1 (Nicotinamide N-methyltransferase)
- emre-1 (Essential MCU regulator, mitochondrial)
- ola-1 (Obg-like ATPase 1)
- mstr-1 (AN1-type domain-containing protein)
- hip-1 (STI1 domain-containing protein)
- Y40B1B.7 (Coiled-coil domain-containing protein 86)
- R07E5.7 (vacuolar ATPase assembly integral membrane protein VMA21)
- M176.4 (lysoplasmalogenase)
- cth-2 (Putative cystathionine gamma-lyase 2)
- F13B12.1 (IWS1-like protein)
- ccch-1 (C3H1-type domain-containing protein)
- W09C5.1 (Ribosome biogenesis protein NSA2 homolog)
- lnkn-1 (Protein linkin)
- mlc-3 (EF-hand domain-containing protein;Myosin, essential light chain)
- bre-1 (GDP-mannose 4,6 dehydratase 1)
- T22C1.6 (Transport and Golgi organization protein 1 homolog)
- pkn-1 (protein kinase C)
- dgtr-1 (Acyltransferase)
- gid-8 (CTLH domain-containing protein)
- lgc-34 (Neurotransmitter-gated ion-channel ligand-binding domain-containing protein)
- aldo-1 (Fructose-bisphosphate aldolase 1)
- bcat-1 (Branched-chain-amino-acid aminotransferase, cytosolic)
- T10B11.6 (Transmembrane protein 53)
- tns-1 (Tensin homolog)
- rml-1 (UTP--glucose-1-phosphate uridylyltransferase)
- F54C8.7 (AH domain-containing protein)

Genes expressed at this stage: WBPaper00006525; WBPaper00030839 (5):
rpy-1 scrm-3 mec-12 unc-77 F08G12.1

Genes expressed at this stage: WBPaper00006525; WBPaper00036040 (6):
- F49C12.11 (Translation machinery-associated protein 7 homolog)
- K10B3.1 (Small EDRK-rich factor-like N-terminal domain-containing protein)
- rer-1 (Protein RER1 homolog)
- swt-3 (Sugar transporter SWEET1)
- T26E3.4 (RWD domain-containing protein)
- twf-2 (Twinfilin)

Genes expressed at this stage: WBPaper00030839 (21):
- abl-1 (F-actin binding domain-containing protein;Tyrosine-protein kinase;Tyrosine-protein kinase abl-1)
- nanp-1 (Phosphoglycolate phosphatase)
- nlp-9 (Neuropeptide-Like Protein)
- T19C4.5 (GLOBIN domain-containing protein)
- nlp-21 (Neuropeptide-Like Protein)
- syg-1 (Ig-like domain-containing protein;Synaptogenesis protein syg-1)
- acc-4 (Acetylcholine-gated ion channel acc-4;Ligand-Gated ion Channel)
- F55C12.4 (uncharacterized protein)
- tsp-7 (Tetraspanin)
- acr-15 (Acetylcholine receptor subunit alpha-type acr-15)
- ccdc-149 (Coiled-coil domain-containing protein 149)
- sto-4 (Stomatin-4)
- lgc-46 (putative ligand-gated ion channel 46)
- mab-9 (T-box protein 12)
- trp-1 (Transient receptor ion channel domain-containing protein;Transient-receptor-potential-like protein)
- tig-2 (TGF-beta family profile domain-containing protein)
- gpr-158 (G-protein coupled receptors family 3 profile domain-containing protein)
- mig-1 (Frizzled-4)
- twk-30 (Fibronectin type-III domain-containing protein)
- acr-14 (AcetylCholine Receptor)
- nlp-15 (Neuropeptide-Like Protein)

Genes expressed at this stage: WBPaper00034741 (13):
- inx-10 (Innexin;Innexin-10)
- inx-11 (Innexin;Innexin-11)
- inx-12 (Innexin-12)
- inx-16 (Innexin-16)
- inx-18 (Innexin)
- inx-2 (Innexin-2)
- inx-20 (Innexin)
- inx-3 (Innexin-3)
- inx-5 (Innexin-5)
- inx-7 (Innexin;Innexin-7)
- inx-8 (Innexin-8)
- unc-7 (Innexin;Innexin unc-7)
- unc-9 (Innexin;Innexin unc-9)

Genes expressed at this stage: WBPaper00037704 (7):
- ugt-63 (glucuronosyltransferase)
- cyp-35A5 (CYtochrome P450 family)
- cyp-35C1 (CYtochrome P450 family)
- ugt-16 (UDP-glucuronosyltransferase)
- C29F7.2 (CHK kinase-like domain-containing protein)
- gst-5 (glutathione transferase;putative glutathione S-transferase 5)
- T16G1.6 (CHK kinase-like domain-containing protein)

Genes expressed at this stage: WBPaper00038444 (12):
arrd-15 asps-1 crml-1 dxbp-1 F15G9.1 F44A2.5 ltd-1 ndx-1 pinn-4 rnf-113 set-18 ufc-1

Genes expressed at this stage: WBPaper00042170 (4):
- epg-7 (Autophagy-related protein 11 C-terminal domain-containing protein)
- W07G4.5 (RILP-like protein 1)
- C17E4.2 (Cilia- and flagella-associated protein 157)
- C33D9.6 (Protein CASP)

Genes expressed at this stage: WBPaper00042262 (7):
- ztf-26 (C2H2-type domain-containing protein)
- fkh-9 (Forkhead transcription factor fkh-9)
- klf-3 (Kruppel-like factor 3)
- bcl-11 (C2H2-type domain-containing protein)
- nhr-66 (Nuclear hormone receptor family member nhr-66)
- jun-1 (BZIP domain-containing protein;Transcription factor jun-1)
- fkh-7 (Fork-head domain-containing protein)

Genes expressed at this stage: WBPaper00042533 (4):
pud-1.1, pud-1.2, pud-2.1, pud-2.2

Genes expressed at this stage: WBPaper00044287 (8):
C33A11.2, coel-1, rab-19, rab-39, sid-3, smim-14, spsb-1, W09G3.7

Genes expressed at this stage: WBPaper00036040 (27):
F36A2.7, F53E10.6, K11H12.7, zig-12, Y43F8B.2, F42A10.5, ape-1, C34F6.10, C36C5.14, bbln-1, ZC443.3, C46G7.2, F08B12.4, F22E5.9, mig-18, F47B10.3, Y57G7A.6, pmpl-1, F16B4.4, mrpl-28, D2007.1, cox-6C, ebp-2, insc-1, F29B9.8,
C02E7.6, otpl-2

Genes expressed at this stage: WBPaper00050382 (4):
- mlt-2 (ANK_REP_REGION domain-containing protein)
- mlt-3 (SAM domain-containing protein)
- mlt-4 (ANK_REP_REGION domain-containing protein)
- nekl-2 (Serine/threonine-protein kinase nekl-2)

Genes expressed at this stage: WBPaper00051453 (4):
- cfi-1 (AT-rich interactive domain-containing protein cfi-1)
- ser-2 (G-protein coupled receptors family 1 profile domain-containing protein;Tyramine receptor Ser-2)
- glr-4 (GLutamate Receptor family (AMPA))
- hum-2 (Dilute domain-containing protein;Myosin motor domain-containing protein)
